# No Spontaneous Movement (MP:0001404)

Organism: Mus musculus
Source: Enrichr library KOMP2 Mouse Phenotypes 2022
Set type: genes associated with a phenotype
Resource: https://www.mousephenotype.org/

Genes (42):
Cep290 Enkur E2f3 Ltn1 Gnptab Ache Lhx5 Ebf1 Lgr5 Phgdh Robo1 Ebf2 Ncoa2 Cluh Cnpy2 Nxn Rnf19b Bbip1 Katnip Jak3 Strn4 Tomm6 Sack1h Adamts1 Prkab1
Bbs12 Npas3 Hdac4 Fgf3 Slc25a1 Birc6 Edem3 Rnf4 Atg7 Arhgap28 Fkbp4 Dtx4 Rnf5 Slc26a9 Dbn1 Ccdc25 Stmn2
